Gene list: Dermatitis
Species: Homo sapiens
Database: Harmonizome dataset CTD Gene-Disease Associations
Description: A skin disease characterized by itchy, erythematous, vesicular, weeping and crusting patches of skin. (Human Disease Ontology, DOID_2723)
Link: http://ctdbase.org/detail.go?type=disease&acc=MESH:D003872
Set type: disease
Association: gene-disease associations by manual literature curation
Measurement: association by literature curation

Genes (518):
ZFP36 HLA-B PLA2G4A HLA-DQA1 PARP1 ITGB2 SHARPIN DSG1 TNF IL1B CASP3 IL6 NOS2 IFNG IL10 CXCL8 CCL2 IL1A TP53 CAT BAX NFKB1 IL2 IL4 PTGS2
CSF2 RELA CDKN1A HMOX1 SOD2 HSPA8 CCL5 BCL2L1 SOD1 CXCL1 MPO ABCB1 CCL3 VCAM1 MMP9 NFKBIA BCL2 CASP9 FAS MYC FOS CXCR4 MCL1 JUN ICAM1
DDIT3 BIRC5 CYP1A1 MAPK8 CASP8 NR4A1 TXNRD1 ATF3 CCNG1 AREG SPP1 DUSP1 EGFR CDKN1B NR3C1 HSPA5 COL1A1 PPARG CYP3A4 APP CCL4 CALR EGR1 VEGFA CCND1
IGF1 CCN1 GSK3B IL1RN BAK1 MMP2 GADD45A MDM2 ERBB2 BTG2 SP1 IL2RA GSR HSPB1 CXCL10 TGFB1 IL3 CCNA2 CXCL12 XRCC5 FOSB ATF5 CTSL CTH PCNA
SERPINE1 BMI1 FN1 SLC3A2 HINT1 IGFBP3 HSPD1 GSTP1 RUNX2 CYP2E1 MAP4 KRT18 H2AX BAD G6PD GADD45B CXCL2 IER3 FGF2 CASP7 SOX18 CEBPB RGS1 COL3A1 HSPA1B
ALDH1A1 ODC1 SOCS3 PTGES XBP1 CCNB1 FMO2 PMAIP1 KLF4 CREM CD44 CYCS MAPK9 IGF1R MAPK1 AHCY GCLC HMGCR HIF1A TNFRSF10B AURKA STAT3 CASP1 TSC2 IL12B
IDI1 SLC16A1 RBPJ MUC1 CREB1 BIRC3 EGR2 KLF6 CDK1 PRNP SRC ITGAV NFATC4 FGF1 PTX3 CDKN2A TNFAIP3 RGS2 ALB S100A8 PKM JUNB PER1 CYP1A2 MAD2L1
ADM TGFA CLU MAPK3 RELB LMNB1 ASS1 FADS1 TXNIP XRCC1 CD9 MT1X PCOLCE STX3 ABCC2 IL17A FASN TH CTTN LPL RB1 POR LHB ECH1 CSF1
F3 CCNE1 PLD1 KRAS ID2 DDB2 TOP2B DHCR24 LAMB1 CDC25B GCLM STAT2 BSG GRPEL1 RAC2 PPM1D HNRNPH1 MMP3 HDAC1 NTRK2 COL1A2 ERCC1 EDN1 ATF2 USP18
PAFAH1B1 NOX4 IFITM1 RBM17 HLA-G PLAU SMURF1 NAMPT BDNF GSTA4 CD59 SAR1B RO60 AKT1 CCL11 PHLDA1 GPX1 ABCC1 INSR CDKN1C ALOX5 PPARA IL7 TUBB TAGLN
SNAI2 TFDP1 PDIA3 FKBP5 OAT PLTP TNFRSF1A CTNNB1 GEM ATR LCK IL1R1 GSTT1 TNFSF9 IGFBP5 GTPBP4 SLC39A11 MFGE8 MKI67 HSPA9 ACACB GAPDH CYP11A1 IL18 GDF15
PLAT NFIB PF4 MAFF CD40 BORA IFNAR2 ECI1 XDH VIM ZNF235 GPX2 CDC20 KDM4B RGS17 THBS1 DNAJC3 TFRC ZEB1 PTPN22 IL6R PPP3CA TAP1 CLDN4 ACACA
XIAP TRIM28 ANKRD11 MAP2K2 SLC7A11 KITLG KPNA2 ABCG2 ANXA1 CCND3 CCNB2 PROC IL12RB1 RBM25 FASLG CCR5 HSPA1A CDH1 KLF13 TJP3 ANXA4 GPX3 INSIG1 BRCA1 TGFB2
MAP2 IFI6 DYNC1H1 HERPUD1 NFKBIB SPHK1 CYP17A1 TAT PDIA6 EIF4E SNCA ATF6 MMP13 PAK2 DLL1 SHANK2 IL11 CDC25A ATP7B PLPP3 BCL2A1 DCP2 BHMT IL12A E2F1
AGPAT3 UTF1 DLK1 IL1R2 CKS2 SOCS2 LCN2 NFE2L2 MGMT RPS10 CALM1 GSTO1 IDH1 CYP2D6 EPHX1 ACTB CDK2 PPM1B MARCKS LTF NPM1 BAG3 CD38 CD14 SULF1
SIAH2 DKK3 P2RX4 HSD17B4 SLC7A5 FABP4 ITGAL NFATC3 VAT1 LTBP1 SET NBL1 DNAJA1 SQSTM1 TPI1 SLC11A2 KIF20A SERPINB2 HSP90AA1 TNFRSF10A TNC PMEPA1 CD4 LGALS8 UNC5B
GDF10 TGFB3 HLA-F CD86 NQO1 ALOX12 NFIC PDE4B NOS3 AP2S1 CLCN3 BTBD3 TYMS GATA5 HSPA4 MT1A RAF1 ACHE CCT5 GLDC CCL1 MT2A IFRD1 IL1RAP DNAJB9
CITED2 ITPR1 ARG2 FBXL7 TRHDE DENND2C UBE2C NBN CHORDC1 PDE4D DPYD BGN DCXR SFTPC LAMC1 GBE1 LCP1 CNN1 EEF2 HSPE1 FGF16 PKNOX2 PMF1 TIMP1 GOT2
HDAC2 GSTM2 RHOB MBP SMC4 EIF2AK2 CA14 BGLAP UMPS RRM2B HMGB1 RNF149 IFNAR1 FER CYP1B1 CRP IFIT2 PSMC2 IGFALS IGFBP7 PLSCR1 DYM RGS13 NFATC1 SAP30L
DHFR CD36 IL5 PTEN TOP2A SPAG5 PPP2R3A MICA IRAK1 NOLC1 DNASE2 E2F6 S100A9 APOE TLR4 MT1E CALB1 SDF2L1 XPC CD63 JUND GJA1 CDK6 DFFA FBXO3
EED CCL20 CASP2 NLRP7 MALAT1 PDGFB HRAS ACADVL CSNK2A1 EPB41L3 BNIP3 ATP2A2 WBP4 EIF2B3 LMO2 IL23A ADH1A BMAL1
